Organism: Mus musculus (genes given as human orthologs)
Source: Harmonizome dataset ENCODE Transcription Factor Binding Site Profiles
Set type: transcription factor binding site profile
Association: gene-transcription factor binding site profile associations by binding of transcription factor near transcription start site of gene in cell line
Measurement: transcription factor DNA-binding by ChIP-seq

Genes (129):
ABCC5 ACP6 ACTRT3 ADNP2 ADSS1 AFF1 AGBL5 AGFG1 ALOXE3 ANG ANKRD28 ANKRD33B ANKRD36 ANKRD55 ANXA7 ARMC7 ARRB2 ARSG ASAP1 ATRNL1 B3GNT1 BBLN BICDL1 BLMH BTBD19
BTN1A1 C6orf62 CCDC107 CD276 CDH10 CENPU CEP76 CNOT2 CPXM1 CTNNA3 DBF4 DOK1 DOK3 DYNLL1 EEF2K EI24 ELF1 ESR1 FBXO31 FDPS FGF11 FMC1 FTL GCLM GIN1
GMNC GSR GSTM4 H4C8 HACD4 HES7 ILF2 IZUMO1 KATNAL1 KIF5B KNL1 KSR1 LASP1 LOXL3 LY96 MAFG MIR760 MKI67 MRC1 MT3 MTPAP MYNN NDUFS7 NOL11 PCGF2
PF4 PIGS PITHD1 PLA2G6 PLEKHG2 PLEKHH3 PLXDC1 PNPLA8 POC1B POLR3E PPIP5K2 PPP4R1 PRDM1 PSMB3 PSMC3 PSME4 PSMG2 RAB13 RAD23A RIT1 RMRP RNASE4 RS1 RTN3 RTN4RL2
SCRT1 SDS SESN3 SHKBP1 SLC16A6 SLC25A40 SLC2A9 SLC43A2 SMARCC2 SMIM3 SNRPC SPG11 SPTA1 SUFU TALDO1 TMEM37 TMEM86B TRIM35 TRIM41 TWF2 UFL1 ULK1 UQCC5 VPS13B WBP4
ZBTB6 ZFAT ZFP1 ZNF267

Set: MAFK_MEL cell line_mm9_1
